Organism: Rattus norvegicus
Source: miEAA, miRBase Chromosomes mature

microRNAs (4):
rno-miR-3075 rno-miR-346 rno-miR-383-3p rno-miR-383-5p

microRNA set: Chromosome 16
